Relations of Homo sapiens HYCC2 in MSigDB transcription factor motif sets, through Pathway Commons

HYCC2 has its expression controlled by AR; ESRRA; PCBP1.